Disease: thrombocytopenia 2
Species: Homo sapiens
Database: GenCC gene-disease validity submissions
Identifier: MONDO:0008555

Genes (1):
- ANKRD26 (ankyrin repeat domain 26): strong (autosomal dominant, Ambry Genetics); definitive (autosomal dominant, ClinGen) PMID:21211618 PMID:21467542; strong (autosomal dominant, Labcorp Genetics (formerly Invitae)) PMID:21211618 PMID:23869080; strong (autosomal dominant, G2P) PMID:10521306 PMID:21211618; 1 more
